Set: GOBP_ANATOMICAL_STRUCTURE_REGRESSION
Species: Homo sapiens
Database: MSigDB 2026.2.Hs, GO biological process
Description: anatomical structure regression
Exact source: GO:0060033

Members (10):
- AMH (anti-Mullerian hormone)
- AMHR2 (anti-Mullerian hormone receptor type 2)
- DRD2 (dopamine receptor D2)
- FLT1 (fms related receptor tyrosine kinase 1)
- OPN4 (opsin 4)
- OPN5 (opsin 5)
- SLC17A6 (solute carrier family 17 member 6)
- SLC6A3 (solute carrier family 6 member 3)
- SMAD5 (SMAD family member 5)
- TH (tyrosine hydroxylase)
